benzoyl-CoA metabolic process
Rattus norvegicus, Gene Ontology annotations

The chemical reactions and pathways involving benzoyl-CoA.

Identifier: GO:1901787
Synonyms: benzoyl-CoA metabolism
Parent terms: is a acyl-CoA metabolic process
Aspect: biological process
Evidence codes: ISO sequence orthology

Genes annotated directly (1):
- Glyat (glycine-N-acyltransferase): involved in, ISO
